VEGFR1 specific signals
Mus musculus, NCI-Nature Pathway Interaction Database, Enrichment Map gene sets

Note: members projected from human orthologs

Genes (26):
Hif1a Prkaca Pgf Nrp1 Flt1 Hsp90aa1 Nck1 Cbl Plcg1 Pik3ca Vegfb Prkca Shc2 Pik3r1 Rasa1 Cd2ap Nrp2 Ptpn11 Pdpk1 Akt1 Prkcb Mapk1 Nos3 Cav1 Vegfa
Mapk3
